# protein homooligomerization

Organism: Homo sapiens
Source: Gene Ontology annotations
Aspect: biological process
Evidence codes: EXP inferred from experiment; IBA biological aspect of ancestor; IDA direct assay; IEA electronic annotation; IMP mutant phenotype; IPI physical interaction; ISS sequence or structural similarity

The process of creating protein oligomers, compounds composed of a small number, usually between three and ten, of identical component monomers. Oligomers may be formed by the polymerization of a number of monomers or the depolymerization of a large protein polymer.

Genes annotated directly (59):
- TSPYL5 (TSPY like 5): involved in, EXP PMID:40260937
- KCNC2 (potassium voltage-gated channel subfamily C member 2): involved in, IEA; ISS
- BLM (BLM RecQ like helicase): involved in, IDA PMID:28228481
- TP53BP1 (tumor protein p53 binding protein 1): involved in, IDA PMID:23345425
- AQP11 (aquaporin 11): involved in, IDA PMID:24918044; ISS; IEA
- TMEM70 (transmembrane protein 70): involved in, IDA PMID:33359711
- DNM1 (dynamin 1): involved in, IDA PMID:9765310
- C9 (complement C9): involved in, IDA PMID:26841934; IDA PMID:30111885; IDA PMID:34752492
- ZNF746 (zinc finger protein 746): involved in, IDA PMID:31856708
- CARD11 (caspase recruitment domain family member 11): involved in, IDA PMID:24074955; IDA PMID:31296852
- DELE1 (DAP3 binding cell death enhancer 1): involved in, IDA PMID:37550454
- IKZF4 (IKAROS family zinc finger 4): involved in, IMP PMID:15491138
- NLRP6 (NLR family pyrin domain containing 6): involved in, IDA PMID:30674671; IDA PMID:31932628; IDA PMID:34678144; IEA
- IAPP (islet amyloid polypeptide): involved in, IDA PMID:22944668
- CARD8 (caspase recruitment domain family member 8): involved in, IDA PMID:33420028; IDA PMID:33420033; IDA PMID:34019797
- TMEM120A (transmembrane protein 120A): involved in, IDA PMID:26024229; IEA
- CHMP2A (charged multivesicular body protein 2A): involved in, IMP PMID:18687924
- ELAVL1 (ELAV like RNA binding protein 1): involved in, IDA PMID:26595526
- PXDN (peroxidasin): involved in, IDA PMID:25708780; IDA PMID:25713063
- TIFA (TRAF interacting protein with forkhead associated domain): involved in, IDA PMID:22566686
- BASP1 (brain abundant membrane attached signal protein 1): involved in, IDA PMID:32750402
- COMP (cartilage oligomeric matrix protein): involved in, IDA PMID:32747625; IEA
- ALS2 (alsin Rho guanine nucleotide exchange factor ALS2): acts upstream of or within, IDA PMID:15247254
- EHD1 (EH domain containing 1): involved in, IPI with EHD1 PMID:17233914
- TGM2 (transglutaminase 2): involved in, IDA PMID:17116873
- PRF1 (perforin 1): involved in, IDA PMID:20889983; IEA
- EHD4 (EH domain containing 4): involved in, IPI with EHD4 PMID:17233914
- MOSPD2 (motile sperm domain containing 2): involved in, IDA PMID:33124732
- PDCD6IP (programmed cell death 6 interacting protein): involved in, IDA PMID:18641129
- G3BP2 (G3BP stress granule assembly factor 2): involved in, IMP PMID:23279204
- RIPK2 (receptor interacting serine/threonine kinase 2): involved in, IDA PMID:30279485; IDA PMID:30478312
- NLRP3 (NLR family pyrin domain containing 3): involved in, IDA PMID:35114687; IDA PMID:35254907; IDA PMID:35559676; IDA PMID:36442502; 1 more
- FUS (FUS DNA/RNA binding protein): involved in, IDA PMID:25453086
- ALAD (aminolevulinate dehydratase): involved in, IPI with ALAD PMID:11032836
- ECT2 (epithelial cell transforming 2): involved in, IDA PMID:15545273
- UPB1 (beta-ureidopropionase 1): involved in, IDA PMID:22525402
- GSDMD (gasdermin D): involved in, IDA PMID:33883744; IDA PMID:38040708; ISS; IEA
- BCL10 (BCL10 immune signaling adaptor): involved in, IDA PMID:24074955
- NINJ1 (ninjurin 1): involved in, IDA PMID:33472215; IDA PMID:37196676; IDA PMID:37198476; IDA PMID:38396301; 1 more
- ZBTB1 (zinc finger and BTB domain containing 1): involved in, IDA PMID:20797634
- EHD3 (EH domain containing 3): involved in, IPI with EHD3 PMID:17233914
- PYCARD (PYD and CARD domain containing): involved in, IDA PMID:24531343; IEA
- MICU1 (mitochondrial calcium uptake 1): involved in, IDA PMID:24514027
- NLRP1 (NLR family pyrin domain containing 1): involved in, IDA PMID:33420028; IDA PMID:33420033; IDA PMID:33731929; ISS; 1 more
- NACC2 (NACC family member 2): involved in, IDA PMID:22926524
- JMJD6 (jumonji domain containing 6, arginine demethylase and lysine hydroxylase): involved in, IDA PMID:22189873; IDA PMID:24360279
- ERVK-6 (endogenous retrovirus group K member 6, envelope): involved in, IMP PMID:11000203
- SPAST (spastin): involved in, IDA PMID:17389232
- CALHM1 (calcium homeostasis modulator 1): involved in, IDA PMID:23300080
- CARD9 (caspase recruitment domain family member 9): involved in, IDA PMID:31296852
- PNPT1 (polyribonucleotide nucleotidyltransferase 1): involved in, IDA PMID:20691904
- APP (amyloid beta precursor protein): involved in, IPI with APP PMID:15447668; IPI with APP (has input APP) PMID:15447668; IPI with APP PMID:18602473; IPI with APP (has input APP) PMID:22179788; 1 more
- BEND3 (BEN domain containing 3): involved in, IDA PMID:28977671
- SAMD1 (sterile alpha motif domain containing 1): involved in, IDA PMID:33980486
- RNF135 (ring finger protein 135): involved in, IDA PMID:31006531
- RS1 (retinoschisin 1): involved in, IDA PMID:19849666
- GLRA3 (glycine receptor alpha 3): involved in, IDA PMID:26416729
- POLQ (DNA polymerase theta): involved in, IDA PMID:25643323
- MAPT (microtubule associated protein tau): involved in, IPI with MAPT (happens during sexually immature stage; happens during peptidyl-serine phosphorylation; occurs in hippocampal formation; regulates learning or memory; happens during prime adult stage) PMID:26704708

Genes annotated directly: involved in, ISS; IEA (5):
LETM1, NLRC4, OTOL1, TRIM72, VSTM5

Genes annotated directly: involved in, IEA (55):
- KCTD18 (potassium channel tetramerization domain containing 18)
- PRNP (prion protein (Kanno blood group))
- KCNC1 (potassium voltage-gated channel subfamily C member 1)
- KCTD4 (potassium channel tetramerization domain containing 4)
- KCNC3 (potassium voltage-gated channel subfamily C member 3)
- KCTD2 (potassium channel tetramerization domain containing 2)
- SGTB (small glutamine rich tetratricopeptide repeat co-chaperone beta)
- KCNG3 (potassium voltage-gated channel modifier subfamily G member 3)
- KCTD10 (potassium channel tetramerization domain containing 10)
- SHKBP1 (SH3KBP1 binding protein 1)
- KCTD12 (potassium channel tetramerization domain containing 12)
- KCTD1 (potassium channel tetramerization domain containing 1)
- KCNS3 (potassium voltage-gated channel modifier subfamily S member 3)
- KCNC4 (potassium voltage-gated channel subfamily C member 4)
- KCNS1 (potassium voltage-gated channel modifier subfamily S member 1)
- KCTD15 (potassium channel tetramerization domain containing 15)
- KCNG2 (potassium voltage-gated channel modifier subfamily G member 2)
- KCND1 (potassium voltage-gated channel subfamily D member 1)
- KCND2 (potassium voltage-gated channel subfamily D member 2)
- KCNA4 (potassium voltage-gated channel subfamily A member 4)
- KCTD5 (potassium channel tetramerization domain containing 5)
- KCNB2 (potassium voltage-gated channel subfamily B member 2)
- KCNRG (potassium channel regulator)
- KCNA1 (potassium voltage-gated channel subfamily A member 1)
- KCNV1 (potassium voltage-gated channel modifier subfamily V member 1)
- KCNG4 (potassium voltage-gated channel modifier subfamily G member 4)
- KCTD21 (potassium channel tetramerization domain containing 21)
- KCNA6 (potassium voltage-gated channel subfamily A member 6)
- KCNA3 (potassium voltage-gated channel subfamily A member 3)
- KCNA2 (potassium voltage-gated channel subfamily A member 2)
- KCTD19 (potassium channel tetramerization domain containing 19)
- KCTD6 (potassium channel tetramerization domain containing 6)
- KCTD7 (potassium channel tetramerization domain containing 7)
- KCNB1 (potassium voltage-gated channel subfamily B member 1)
- KCND3 (potassium voltage-gated channel subfamily D member 3)
- CEP57 (centrosomal protein 57)
- KCNA5 (potassium voltage-gated channel subfamily A member 5)
- KCTD3 (potassium channel tetramerization domain containing 3)
- SLC22A6 (solute carrier family 22 member 6)
- SLC22A1 (solute carrier family 22 member 1)
- KCTD17 (potassium channel tetramerization domain containing 17)
- KCTD13 (potassium channel tetramerization domain containing 13)
- KCTD16 (potassium channel tetramerization domain containing 16)
- KCTD8 (potassium channel tetramerization domain containing 8)
- PRND (prion like protein doppel)
- KCTD9 (potassium channel tetramerization domain containing 9)
- KCNG1 (potassium voltage-gated channel modifier subfamily G member 1)
- KCNV2 (potassium voltage-gated channel modifier subfamily V member 2)
- KCNA7 (potassium voltage-gated channel subfamily A member 7)
- KCNS2 (potassium voltage-gated channel modifier subfamily S member 2)
- KCNA10 (potassium voltage-gated channel subfamily A member 10)
- TNFAIP1 (TNF alpha induced protein 1)
- KCTD11 (potassium channel tetramerization domain containing 11)
- KCNF1 (potassium voltage-gated channel modifier subfamily F member 1)
- KCTD14 (potassium channel tetramerization domain containing 14)

Genes annotated directly: involved in, ISS (5):
PEG10, MPP2, ADCY8, ARC, RBMX

Genes annotated directly: involved in, IBA (4):
ATL1, ATL3, RNF112, ATL2

Further genes annotated to more specific terms (81):
- CRTC3 (CREB regulated transcription coactivator 3)
- AQP4 (aquaporin 4)
- HPRT1 (hypoxanthine phosphoribosyltransferase 1)
- ITPR1 (inositol 1,4,5-trisphosphate receptor type 1)
- TRPM7 (transient receptor potential cation channel subfamily M member 7)
- EVL (Enah/Vasp-like)
- SLC1A5 (solute carrier family 1 member 5)
- USP16 (ubiquitin specific peptidase 16)
- RYR3 (ryanodine receptor 3)
- THG1L (tRNA-histidine guanylyltransferase 1 like)
- APPL2 (adaptor protein, phosphotyrosine interacting with PH domain and leucine zipper 2)
- CDADC1 (cytidine and dCMP deaminase domain containing 1)
- ME1 (malic enzyme 1)
- SSBP1 (single stranded DNA binding protein 1)
- P2RX3 (purinergic receptor P2X 3)
- CBR4 (carbonyl reductase 4)
- CLYBL (citramalyl-CoA lyase)
- ALDH1A2 (aldehyde dehydrogenase 1 family member A2)
- GRIA3 (glutamate ionotropic receptor AMPA type subunit 3)
- KCNN4 (potassium calcium-activated channel subfamily N member 4)
- SAMHD1 (SAM and HD domain containing deoxynucleoside triphosphate triphosphohydrolase 1)
- CRTC1 (CREB regulated transcription coactivator 1)
- PKD2 (polycystin 2, transient receptor potential cation channel)
- KCNJ2 (potassium inwardly rectifying channel subfamily J member 2)
- ACOT13 (acyl-CoA thioesterase 13)
- TRPM4 (transient receptor potential cation channel subfamily M member 4)
- GOLGA2 (golgin A2)
- SHMT2 (serine hydroxymethyltransferase 2)
- STEAP4 (STEAP4 metalloreductase)
- ALDH9A1 (aldehyde dehydrogenase 9 family member A1)
- CRTC2 (CREB regulated transcription coactivator 2)
- ITLN1 (intelectin 1)
- ALDH1A3 (aldehyde dehydrogenase 1 family member A3)
- SLC1A2 (solute carrier family 1 member 2)
- VASP (vasodilator stimulated phosphoprotein)
- TRPV5 (transient receptor potential cation channel subfamily V member 5)
- P2RX7 (purinergic receptor P2X 7)
- AQP2 (aquaporin 2)
- APIP (APAF1 interacting protein)
- ALOX5AP (arachidonate 5-lipoxygenase activating protein)
- SOD2 (superoxide dismutase 2)
- HCN1 (hyperpolarization activated cyclic nucleotide gated potassium channel 1)
- ACACA (acetyl-CoA carboxylase alpha)
- TDO2 (tryptophan 2,3-dioxygenase)
- KCNT1 (potassium sodium-activated channel subfamily T member 1)
- ACACB (acetyl-CoA carboxylase beta)
- RYR1 (ryanodine receptor 1)
- OSBPL2 (oxysterol binding protein like 2)
- MIF (macrophage migration inhibitory factor)
- MLKL (mixed lineage kinase domain like pseudokinase)
- SIGMAR1 (sigma receptor chaperone 1)
- PALB2 (partner and localizer of BRCA2)
- UBB (ubiquitin B)
- SCARA5 (scavenger receptor class A member 5)
- B2M (beta-2-microglobulin)
- AQP5 (aquaporin 5)
- TK1 (thymidine kinase 1)
- CBY1 (chibby 1, beta catenin antagonist)
- MCOLN1 (mucolipin TRP cation channel 1)
- KIF25 (kinesin family member 25)
- ICAM5 (intercellular adhesion molecule 5)
- PKD2L1 (polycystin 2 like 1, transient receptor potential cation channel)
- HSD17B10 (hydroxysteroid 17-beta dehydrogenase 10)
- TRPM2 (transient receptor potential cation channel subfamily M member 2)
- ALDOA (aldolase, fructose-bisphosphate A)
- SYCP1 (synaptonemal complex protein 1)
- TRPV1 (transient receptor potential cation channel subfamily V member 1)
- MAT1A (methionine adenosyltransferase 1A)
- DEFA5 (defensin alpha 5)
- HLA-G (major histocompatibility complex, class I, G)
- AQP10 (aquaporin 10)
- CRYZ (crystallin zeta)
- GBP5 (guanylate binding protein 5)
- GLS (glutaminase)
- CTH (cystathionine gamma-lyase)
- GNMT (glycine N-methyltransferase)
- KCNJ12 (potassium inwardly rectifying channel subfamily J member 12)
- ITPR3 (inositol 1,4,5-trisphosphate receptor type 3)
- SHMT1 (serine hydroxymethyltransferase 1)
- TRPM3 (transient receptor potential cation channel subfamily M member 3)
- TRPA1 (transient receptor potential cation channel subfamily A member 1)

Identifier: GO:0051260
Synonyms: protein homooligomer assembly; protein homooligomer biosynthesis; protein homooligomer biosynthetic process; protein homooligomer formation
Parent terms: is a protein complex oligomerization
Child terms with annotated genes: protein homotetramerization (69); protein homotrimerization (16)
